Gene list: PMC11732233-mmc1.pdf-396-NFIB_NFIB
Species: Homo sapiens
Database: Harmonizome dataset Rummagene Transcription Factor Associations 2026
Study: PMC11732233
Set type: transcription factor
Association: gene-transcription factor associations from automated text-mining of biomedical literature
Measurement: association by text-mining

Genes (35):
ABCA6 ACACB ASGR1 ATXN2L BANP BTN3A1 CELA3A COL6A1 CPPED1 DCN GJB3 HYAL3 ITSN1 KCNB2 KCNJ5 MCM2 NFE2L3 NUCB1 PALS1 PNRC1 PPM1B PPP1R2 RMDN3 ROR1 SEMA4C
SLC22A6 SLC39A8 SZRD1 TAF15 TAPBPL TAS2R13 TK1 TNK2 TRPC6 ZNF688
